# ERLIN1

Organism: Homo sapiens
Source: miEAA, miRTarBase mature

microRNAs (11):
hsa-miR-30e-5p, hsa-miR-10a-5p, hsa-miR-30d-5p, hsa-miR-30a-5p, hsa-miR-17-5p, hsa-miR-218-5p, hsa-miR-30c-5p, hsa-miR-10b-5p, hsa-miR-615-3p, hsa-miR-30b-5p, hsa-miR-34a-5p
